Compound: NSC 228155
Species: Homo sapiens
Database: Probes & Drugs

Targets (29):
- ALDH1A1 (aldehyde dehydrogenase 1 family member A1): biochemical pActivity 5.65
- ALDOA (aldolase, fructose-bisphosphate A): biochemical pActivity 4.8
- BLA(TEM-2): cellular pActivity 5.12
- BLM (BLM RecQ like helicase): biochemical pActivity 4.55
- CASP6 (caspase 6): biochemical pActivity 5.14
- CYSH: biochemical pActivity 4.71
- DNAB: biochemical pActivity 5.16
- FBXO3 (F-box protein 3): biochemical pActivity 5.7
- FFP: biochemical pActivity 5.9
- GLMU: biochemical pActivity 4.14
- HSP90AA1 (heat shock protein 90 alpha family class A member 1): biochemical pActivity 5.41
- HTT (huntingtin): biochemical pActivity 5.95
- IDO1 (indoleamine 2,3-dioxygenase 1): biochemical pActivity 4.62
- KMT2A (lysine methyltransferase 2A): biochemical pActivity 4.45
- L3MBTL1 (L3MBTL histone methyl-lysine binding protein 1): biochemical pActivity 4.55
- MAPK1 (mitogen-activated protein kinase 1): biochemical pActivity 4.6
- MAPT (microtubule associated protein tau): biochemical pActivity 4.9
- MEN1 (menin 1): biochemical pActivity 4.7
- NPSR1 (neuropeptide S receptor 1): biochemical pActivity 5.8
- NSD2 (nuclear receptor binding SET domain protein 2): biochemical pActivity 5.29
- PF3D7_1443900: biochemical pActivity 5.16
- PHKA2 (phosphorylase kinase regulatory subunit alpha 2): biochemical pActivity 4.45
- POLB (DNA polymerase beta): biochemical pActivity 4.7
- RAD51 (RAD51 recombinase): biochemical pActivity 5.31
- RECQL (RecQ like helicase): biochemical pActivity 4.45
- REP: biochemical pActivity 7.0
- RORC (RAR related orphan receptor C): biochemical pActivity 6.0
- TGR: biochemical pActivity 6.55
- TLR9 (toll like receptor 9): cellular pActivity 5.41
